Kenny-Caffey syndrome type 1
Xenopus tropicalis, Alliance of Genome Resources disease annotations

A Kenny-Caffey syndrome that has material basis in homozygous or compound heterozygous mutation in the TBCE gene, encoding tubulin-specific chaperone E, on chromosome 1q42.

Identifier: DOID:0080722
Synonyms: KCS1; Kenny-Caffey syndrome, autosomal recessive; Kenny-Caffey syndrome, autosomal recessive form; Kenny-Caffey syndrome, type I
Parent terms: is a autosomal recessive disease; is a Kenny-Caffey syndrome
Evidence codes: IEA electronic annotation

Associated genes (1):
- tbce (tubulin folding cofactor E): implicated via orthology, IEA based on TBCE (Hsa)
